Disease: Fanconi anemia complementation group P
Species: Mus musculus
Database: Alliance of Genome Resources disease annotations
Description: A Fanconi anemia characterized by increased chromosomal instability, progressive bone marrow failure and in some cases skeletal abnormalities that has material basis in homozygous or compound heterozygous mutation in the SLX4 gene on chromosome 16p13.3.
Identifier: DOID:0111092
Synonyms: FANCP; SLX4-RELATED CONDITION
Parent terms: is a autosomal recessive disease; is a Fanconi anemia
Evidence codes: IEA electronic annotation; TAS traceable author statement

Associated genes (1):
- Slx4 (SLX4 structure-specific endonuclease subunit): implicated via orthology, IEA based on SLX4 (Hsa)

Shown not to apply (1):
- Slx4 : not implicated, TAS (Slx4<tm1.2Jrou>) PMID:24076219
